# SKF-97184

Organism: Homo sapiens
Source: Probes & Drugs

Targets (11):
- GARS1 (glycyl-tRNA synthetase 1): inhibitor; biochemical pActivity 5.78
- MAP3K6 (mitogen-activated protein kinase kinase kinase 6): inhibitor; biochemical pActivity 5.64
- MTOR (mechanistic target of rapamycin kinase): inhibitor; biochemical pActivity 6.38
- PI4K2A (phosphatidylinositol 4-kinase type 2 alpha): biochemical pActivity 4.18
- PI4K2B (phosphatidylinositol 4-kinase type 2 beta): biochemical pActivity 4.18
- PI4KA (phosphatidylinositol 4-kinase alpha): biochemical pActivity 4.18
- PI4KB (phosphatidylinositol 4-kinase beta): biochemical pActivity 4.18
- PIK3C2A (phosphatidylinositol-4-phosphate 3-kinase catalytic subunit type 2 alpha): inhibitor; biochemical pActivity 5.73
- PIK3CA (phosphatidylinositol-4,5-bisphosphate 3-kinase catalytic subunit alpha): inhibitor; biochemical pActivity 6.88
- PRKDC (protein kinase, DNA-activated, catalytic subunit): inhibitor; biochemical pActivity 6.05
- RAB14 (RAB14, member RAS oncogene family): inhibitor; biochemical pActivity 6.05
